Transcription factor: PLAG1 (PLAG1 zinc finger) (part 5 of 5)
Species: Homo sapiens
Database: UniBind robust binding sites
Method: ChIP-seq peaks with a well-placed motif match, within 1000 bases of a transcription start site; from most of the collection's experiments

Genes with a site, most supported first, continued:
TRIM38, LINC02980, H1-2, HFE, H1-4, ENSG00000291338, H2BC6, ENSG00000283064, H4C5, H3C9P, ZNF322, LINC00240, GUSBP2, ENSG00000287966, H2AC11, POM121L2, ZNF204P, ZNF391, ZNF184, AL021918.5, H3C10, H4C11, H4C12, H1-5, H3C12,
AL358933.1, ZSCAN16-AS1, ZKSCAN8, ZKSCAN4, NKAPL, ZSCAN26, ENSG00000276302, PGBD1, ZSCAN31, ENSG00000289467, ENSG00000290051, ZSCAN12, ENSG00000286819, Z98745.2, LINC01623, TRIM27, ZNF311, GABBR1, AL645939.4, AL645939.5, HLA-G, HCG4P8, PPP1R11, RPP21, AL662873.1,
ENSG00000229068, PRR3, GNL1, ABCF1, ENSG00000290047, DHX16, PPP1R18, FLOT1, ENSG00000272273, IER3, DDR1, VARS2, SFTA2, ENSG00000233529, ENSG00000222895, PSORS1C2, PSORS1C1, ENSG00000229836, MIR6891, ENSG00000230994, MICA-AS1, MICA, ENSG00000288587, MICB, DDX39B,
DDX39B-AS1, SNORD84, NFKBIL1, TNF, LST1, AIF1, PRRC2A, ENSG00000289375, MIR6832, C6orf47, CSNK2B, GPANK1, ENSG00000263020, LY6G5B, LY6G5C, ABHD16A, LY6G6F, LY6G6F-LY6G6D, LY6G6D, MPIG6B, DDAH2, CLIC1, VWA7, VARS1, LSM2,
HSPA1A, HSPA1L, HSPA1B, ENSG00000289829, SNORD48, SNHG32, NEU1, C2, EHMT2, ZBTB12, SKIC2, NELFE, WHR1, DXO, TNXB, RNA5SP206, ENSG00000286974, ATF6B, MIR6721, AGPAT1, AGER, PBX2, GPSM3, TAP2, ENSG00000250264,
PSMB8-AS1, PSMB8, PSMB9, LINC03219, ENSG00000289559, BRD2, COL11A2, SLC39A7, RXRB, HSD17B8, MIR219A1, RING1, ENSG00000288751, ENSG00000225463, HCG25, ENSG00000289975, VPS52, RPS18, B3GALT4, PFDN6, WDR46, MIR6834, ZBTB22, DAXX, KIFC1,
CUTA, SYNGAP1, ZBTB9, ENSG00000274259, ITPR3, UQCC2, LEMD2, ENSG00000233183, LINC01016, GRM4, SMIM29, SMIM29-AS1, RPS10, RPS10-NUDT3, PACSIN1, BLTP3A, ANKS1A, ZNF76, DEF6, FANCE, TEAD3, TULP1, FKBP5, ARMC12, ENSG00000232909,
CLPSL2, CLPS, LHFPL5, MAPK14, BRPF3, ENSG00000246982, KCTD20, PXT1, SRSF3, GPR166P, CPNE5, PPIL1, C6orf89, MTCH1, FGD2, PIM1, TBC1D22B, TMEM217, TMEM217B, RNF8, CMTR1, ENSG00000204110, AL353597.1, ENSG00000229559, MIR4462,
MDGA1, BTBD9, GLO1, DNAH8, GLP1R, SAYSD1, KCNK5, KCNK17, DAAM2, DAAM2-AS1, MOCS1, TUBBP9, NFYA, OARD1, TREML2, FOXP4, MDFI, TFEB, ENSG00000124593, FRS3, PRICKLE4, TOMM6, USP49, BYSL, MED20,
ENSG00000288721, ENSG00000223946, CCND3, TAF8, GUCA1A, TRERF1, UBR2, ATP6V0CP3, TBCC, RPL7L1, PEX6, MEA1, RRP36, CUL7, MRPL2, KLC4, ENSG00000272170, PTK7, SRF, DNPH1, TTBK1, SLC22A7, ZNF318, ENSG00000287055, ABCC10,
DLK2, TJAP1, YIPF3, POLR1C, RPS2P29, MAD2L1BP, GTPBP2, RSPH9, MRPS18A, VEGFA, LOC124901321, LINC03040, SCIRT, TMEM63B, MRPL14, SLC29A1, HSP90AB1, SLC35B2, NFKBIE, TMEM151B, DRC5, AARS2, SPATS1, CDC5L, SUPT3H,
RUNX2, ENSG00000271857, TNFRSF21, CD2AP, ENSG00000270761, ADGRF4, EFHC1, PAQR8, TRAM2, TRAM2-AS1, GSTA4, RN7SK, FBXO9, LOC128031835, ELOVL5, GCLC, DST, BEND6, KIAA1586, BAG2, ENSG00000226803, PTP4A1, LOC128125822, PHF3, ADGRB3,
ENSG00000230910, LOC127898563, FAM135A, FAM135A-AS1, SDHAF4, SMAP1, B3GAT2, KCNQ5, ENSG00000285844, KHDC1, ENSG00000235174, EEF1A1, SLC17A5, CDC50A, TMEM30A-DT, SENP6, MYO6, IRAK1BP1, PHIP, AL356776.2, HMGN3, ELOVL4, LOC124901351, BCKDHB, TENT5A,
IBTK, DOP1A, PGM3, RWDD2A, ME1, CYB5R4, CEP162, TBX18, SYNCRIP, ENSG00000271793, SNHG5, ZNF292, LOC124901355, CNR1, PNRC1, PNRC1-DT, PM20D2, PM20D2-AS1, UBE2J1, RRAGD, ANKRD6, LYRM2, MDN1, BACH2, ENSG00000260271,
MAP3K7, MANEA, MANEA-DT, UFL1, ENSG00000233797, GPR63, NDUFAF4, KLHL32, POU3F2, FBXL4, FAXC, USP45, CCNC, HACE1, ENSG00000271099, LIN28B, LIN28B-AS1, ENSG00000290011, PREP, ENSG00000286084, PRDM1, ATG5, CRYBG1, AL356859.1, CD24,
MTRES1, BEND3, SEC63, ENSG00000272476, OSTM1, SNX3, ENSG00000286562, ENSG00000287044, ARMC2, SESN1, CEP57L1, RNY3P11, CD164, AL359711.2, SMPD2, PPIL6, MICAL1, ZBTB24, ZBTB24-DT, CDK19, AMD1, GTF3C6, RPF2, SLC16A10, SLC60A2,
SLC60A2-DT, FYN, FYN-DT, HDAC2, ENSG00000228624, NT5DC1, LOC124901385, RWDD1, ENSG00000289304, KPNA5, GOPC, NUS1, ENSG00000289372, ASF1A, MCM9, AL137009.1, MAN1A1, AL078600.1, TBC1D32, HSF2, SERINC1, PKIB, ENSG00000279114, SMPDL3A, RNF217,
RNF217-AS1, TPD52L1, HDDC2, HEY2, HEY2-AS1, NCOA7, HINT3, RNF146, ECHDC1, L3MBTL3, SAMD3, TMEM200A, EPB41L2, AKAP7, ENPP1, STX7, RPS12, SNORD101, ENSG00000223586, TBPL1, SGK1, ENSG00000218772, MYB, AHI1, AHI1-DT,
PDE7B-AS1, BCLAF1, LOC124901408, MAP7, MAP7-AS1, PEX7, SLC35D3, IL20RA, TNFAIP3, ENSG00000237499, PERP, ARFGEF3, HEBP2, ENSG00000215878, LOC124900217, REPS1, ABRACL, HECA, CITED2, AL050338.1, ENSG00000288714, HIVEP2, ENSG00000232618, AIG1, ENSG00000229017,
FUCA2, PHACTR2, PLAGL1, HYMAI, UTRN, FBXO30, EPM2A-DT, SHPRH, RAB32, AL138916.1, STXBP5, STXBP5-AS1, SAMD5, UST, TAB2, GINM1, KATNA1, LATS1, LOC645967, PCMT1, LRP11, RAET1E-AS1, RAET1G, ULBP1, RAET1K,
PLEKHG1, AL450344.3, MTHFD1L, AKAP12, ZBTB2, DCPH1, RMND1, CCDC170, FBXO5, CNKSR3, ENSG00000288520, SCAF8, ARID1B, LOC115308161, AL355297.2, MIR4466, TMEM242, ENSG00000271040, ZDHHC14, AL117344.2, SNX9, SYNJ2, TMEM181, DYNLT1, EZR,
LINC02901, FNDC1, FNDC1-AS1, SOD2, WTAP, ACAT2, SOD2-OT1, TCP1, PNLDC1, IGF2R, LPAL2, LOC102724087, MAP3K4, MAP3K4-AS1, PACRG, PRKN, QKI, ENSG00000270419, TBXT, LNCDAT, PRR18, SFT2D1, LOC100289495, MPC1, ENSG00000261420,
RPS6KA2, CEP43, Z94721.1, MIR3939, ENSG00000272980, Z94721.3, AL121935.2, LINC01558, AFDN, FRMD1, AL611929.1, CTAGE13P, AL606970.1, DACT2, ENSG00000226445, BX322234.2, LINC02519, WDR27, C6orf120, ENSG00000285733, ERMARD, DYNLT2, LINC00574, AL603783.1, LOC102724511,
LOC105378153, FAM120B, DLL1, LINC03014, LINC03015, LOC105375115, FAM20C, AC093627.3, ENSG00000248767, LOC105375118, AC147651.3, PDGFA-DT, DNAAF5, PRKAR1B, SUN1, GET4, ADAP1, COX19, CYP2W1, GPR146, AC073957.2, GPER1, AC091729.2, CHLSN, ZFAND2A,
ZFAND2A-DT, ENSG00000225981, INTS1, MAFK, TMEM184A, PSMG3, PSMG3-AS1, LOC105375303, ELFN1, ELFN1-AS1, MAD1L1, NUDT1, MRM2, ENSG00000286192, CHST12, LFNG, MIR4648, BRAT1, IQCE, TTYH3, ENSG00000288792, AMZ1, GNA12, SDK1, SDK1-AS1,
FOXK1, MIR4656, RADIL, RNF216P1, RBAK, RBAK-RBAKDN, OR10AH1P, WIPI2, SLC29A4, ENSG00000188365, AC093620.1, TNRC18, AC092171.4, LINC02983, MIR589, FBXL18, ACTB, FSCN1, RNF216, AIMP2, PMS2, AC004895.1, USP42, CYTH3, RAC1,
KDELR2, DAGLB, GRID2IP, ZDHHC4, INTS15, LOC124901582, ZNF316, AC073343.2, ZNF12, ENSG00000290835, C1GALT1, MIOS, ENSG00000272894, GLCCI1, ENSG00000233108, ICA1, ENSG00000229970, ENSG00000244239, ENSG00000283117, COXFA4, AC007029.1, PHF14, VWDE, CRPPA, LOC317727,
ANKMY2, BZW2, TSPAN13, SNX13, ENSG00000279048, TOMM7, ENSG00000286703, SNHG26, NUP42, AC005082.1, AC005082.2, IGF2BP3, ENSG00000289109, RPS2P32, TRA2A, CCDC126, PALS2, OSBPL3, CYCS, SPMIP4, ENSG00000290106, ENSG00000288962, CBX3, HNRNPA2B1, SNX10,
SNX10-AS1, LINC02981, HOTAIRM1, ENSG00000276771, HOXA4, EVX1-AS, HIBADH, TAX1BP1, TAX1BP1-AS1, CPVL, ENSG00000235669, ENSG00000225264, DPY19L2P3, SCRN1, PLEKHA8, MTURN, LOC105375216, ZNRF2, GGCT, AC005154.4, GARS1, ENSG00000196295, CRHR2, MINDY4, AVL9,
LSM5, ENSG00000237004, KBTBD2, RP9P, NT5C3A, BBS9, RP9, ENSG00000228015, DPY19L1, ENSG00000287249, HERPUD2, HERPUD2-AS1, SEPTIN7, EEPD1, ANLN, MATCAP2, STARD3NL, VPS41, YAE1-DT, YAE1, RALA, AC004837.4, ENSG00000188185, ENSG00000226220, CDK13,
ENSG00000259826, MPLKIP, SUGCT, C7orf25, PSMA2, MRPL32, ENSG00000256646, COA1, BLVRA, MRPS24, URGCP, URGCP-MRPS24, UBE2D4, PGAM2, AC017116.1, MIR4649, GCK, CAMK2B, TMED4, AC004938.2, ZMIZ2, PPIA, PURB, AC004854.2, MYO1G,
SNHG15, CCM2, ADCY1, LINC03211, HUS1, UPP1, AC020743.3, IKZF1, GRB10, LINC01446, SEC61G, SEC61G-DT, ENSG00000280890, VOPP1, ENSG00000223475, ZNF713, ENSG00000249773, MRPS17, NIPSNAP2, CCT6A, PSPH, SUMF2, CHCHD2, ZNF273, ENSG00000239985,
CCT6A3P, ZNF92, ENSG00000226767, CCT6P1, LINC03006, CCT6A2P, VKORC1L1, CRCP, ENSG00000290090, TPST1, LINC00174, LINC03011, KCTD7, ENSG00000284461, LOC100996437, ENSG00000289015, RABGEF1, AC027644.3, GTF2IRD1P1, ENSG00000289177, ENSG00000273142, TMEM248, ENSG00000291153, PMS2P4, AUTS2,
CT66, CALN1, PMS2P7, STAG3L3, FZD9, BAZ1B, TBL2, MLXIPL, VPS37D, BUD23, DNAJC30, STX1A, ENSG00000225969, ABHD11, CLDN3, CLDN4, ELN, ELN-AS1, LIMK1, EIF4H, RFC2, CLIP2, ENSG00000287815, GTF2IRD1, AC211433.2,
GTF2I, ENSG00000277072, ENSG00000289346, ENSG00000290833, GTF2IRD2B, ENSG00000242073, POM121C, PMS2P3, HIP1, CCL26, RHBDD2, POR, MIR4651, SNORA14A, TMEM120A, STYXL1, MDH2, ENSG00000230882, SRRM3, HSPB1, ENSG00000289059, YWHAG, ZP3, UPK3B, LINC03009,
CCDC146, ENSG00000214439, ENSG00000291121, GSAP, ENSG00000273341, PTPN12, RSBN1L, APTR, ELAPOR2, DMTF1, DMTF1-AS1, TMEM243, CROT, TP53TG1, ENSG00000273623, ENSG00000276185, DBF4, SLC25A40, SRI, AC003991.1, STEAP1, CFAP69, ENSG00000289836, ENSG00000105793, ENSG00000280440,
CDK14, AC002456.1, FZD1, CYP51A1, CYP51A1-AS1, GATAD1, TMBIM7P, PEX1, RBM48, FAM133B, CDK6, CDK6-AS1, CASD1, PPP1R9A, DYNC1I1, SLC25A13, ASNS, CCZ1P1, ENSG00000284707, LMTK2, TECPR1, BRI3, BAIAP2L1, ENSG00000213455, TRRAP,
ARPC1A, ENSG00000284292, LOC105375421, ARPC1B, PDAP1, BUD31, PTCD1, CPSF4, ZNF789, ZNF394, ZKSCAN5, ZNF655, ENSG00000272647, ZSCAN25, TRIM4, ZKSCAN1, ZSCAN21, ZNF3, COPS6, MCM7, AP4M1, MBLAC1, AC073842.2, LAMTOR4, ENSG00000288976,
TRAPPC14, GAL3ST4, STAG3, GPC2, PVRIG, CASTOR3P, PMS2P1, ENSG00000272752, ENSG00000290682, PILRB, ENSG00000235333, MIR6840, PPP1R35, PPP1R35-AS1, AC092849.2, TSC22D4, NYAP1, AC092849.3, AGFG2, SAP25, LRCH4, FBXO24, PCOLCE, PCOLCE-AS1, MOSPD3,
TFR2, ACTL6B, GNB2, GIGYF1, POP7, EPO, EPHB4, TRIP6, MIR6875, SRRT, UFSP1, ACHE, MUC3A, MUC12, AC254629.1, MUC12-AS1, TRIM56, AP1S1, VGF, RPSAP46, PLOD3, CLDN15, FIS1, LNCPRESS1, IFT22,
MYL10, CUX1, ENSG00000278586, SH2B2, PRKRIP1, ENSG00000290830, ORAI2, ALKBH4, LRWD1, MIR5090, POLR2J, POLR2J3-UPK3BL2, POLR2J3, RASA4, FBXL13, ARMC10, NAPEPLD, ORC5, SRPK2, RINT1, ATXN7L1, SYPL1, NAMPT, NAMPT-AS1, CCDC71L,
PRKAR2B, DUS4L, COG5, DUS4L-BCAP29, BCAP29, AC004839.2, ENSG00000250474, SLC26A4, ENSG00000233705, CBLL1, CBLL1-AS1, DLD, LAMB1, NRCAM, IMMP2L, DOCK4, ZNF277, IFRD1, LOC128031837, ENSG00000288640, TMEM168, SAMTOR, TES, ENSG00000279086, CAV2,
CAV2-DT, CAV1, CAPZA2, ENSG00000004866, ST7-OT4, ENSG00000275359, ENSG00000277583, CTTNBP2, LSM8, TSPAN12, WNT16, FAM3C, AASS, ENSG00000234418, FEZF1, FEZF1-AS1, CADPS2, WASL, WASL-DT, TMEM229A, AC006148.1, GRM8, ZNF800, GCC1, ARF5,
SND1, ENSG00000240790, LRRC4, LEP, PRRT4, IMPDH1, HILPDA, HILPDA-AS1, ENSG00000273184, ENSG00000242588, ENSG00000273270, ENSG00000229413, ENSG00000243679, RNA5SP242, RNA5SP243, CCDC136, ATP6V1F, FLNC-AS1, KCP, LOC392787, IRF5, TNPO3, TPI1P2, TSPAN33, SMO,
AC011005.4, STRIP2, SMKR1, NRF1, AC078846.1, MIR96, MIR183, LOC105375501, ENSG00000290319, AC084864.1, UBE2H, ENSG00000244036, ZC3HC1, LINC03008, CPA1, MEST, ENSG00000277269, MESTIT1, COPG2, AC234644.2, KLF14, LINC-PINT, MKLN1, MKLN1-AS, PODXL,
PLXNA4, CHCHD3, RNU6-92P, EXOC4, AC008154.1, AKR1B1, CALD1, AGBL3, CYREN, AC083862.3, WDR91, NUP205, ENSG00000233951, TRIM24, ZC3HAV1, UBN2, LUC7L2, AC083880.1, CLEC2L, TBXAS1, HIPK2, PARP12, KDM7A, KDM7A-DT, SLC37A3,
ENSG00000103200, MKRN1, DENND2A, ENSG00000285904, ADCK2, NDUFB2, NDUFB2-AS1, MRPS33, AGK, AGK-DT, DENND11, WBP1LP1, TRBJ2-1, TRBJ2-2, TRBJ2-2P, TRBJ2-3, TRBJ2-4, TRBJ2-5, TRBJ2-6, TRBJ2-7, EPHB6, KEL, GSTK1, CASP2, ENSG00000231840,
FAM131B, ZYX, FAM131B-AS2, TAS2R62P, TCAF1, TPK1, LOC392145, CUL1, AC005229.4, EZH2, ENSG00000286171, AC073140.2, RNY3, ZNF786, ZNF398, ZNF425, RN7SL521P, ZNF212, ZNF783, LOC155060, AC073314.1, ZNF777, ENSG00000288997, ZNF746, KRABD3,
ZNF467, SSPOP, ZNF862, ATP6V0E2, ATP6V0E2-AS1, AC093458.1, ENSG00000279536, AC092666.1, ACTR3C, LRRC61, ENSG00000188707, AC005586.2, REPIN1-AS1, ZNF775, ZNF775-AS1, LOC728743, TMEM176A, TMEM176B, KCNH2, NOS3, ATG9B, SLC4A2, LOC128092247, AGAP3, GBX1,
ASB10, ABCF2, ABCF2-H2BK1, CHPF2, MIR671, SMARCD3, AC005486.1, ENSG00000241456, MIR3907, CRYGN, RHEB, PRKAG2, GALNT11, YBX1P4, KMT2C, FABP5P3, CCT8L1P, LINC01003, XRCC2, ACTR3B, ENSG00000289146, AC006348.1, LINC01287, LOC101929998, DPP6,
PAXIP1, PAXIP1-DT, ENSG00000217825, AC099552.5, ENSG00000289248, LOC105375587, LOC105375589, INSIG1, INSIG1-DT, AC008060.4, LOC105375594, EN2, EN2-DT, CNPY1, RBM33, RBM33-DT, AC009403.2, LOC389602, LINC00244, RNF32, RNF32-DT, NOM1, MNX1-AS2, MNX1, ENSG00000243479,
ENSG00000229365, AC004975.2, DNAJB6, LOC105375610, AC006372.2, LOC105375614, ENSG00000233038, ENSG00000231980, PTPRN2, NCAPG2, ESYT2, DYNC2I1, FBXO25, ERICH1, AF067845.5, ARHGEF10, KBTBD11, KBTBD11-AS1, AC019257.2, MYOM2, MCPH1, MCPH1-DT, AC018398.1, AGPAT5, ENSG00000249898,
GS1-24F4.2, XKR5, AC087269.3, CLDN23, MFHAS1, PPP1R3B, ENSG00000248538, TNKS, MSRA, ENSG00000260093, AC034111.2, C8orf74, ENSG00000253695, PINX1, XKR6, TDH-AS1, FAM167A, AF131216.5, ENSG00000269954, GATA4, NEIL2, FDFT1, AC069185.1, CTSB, FAM86B1,
AC145124.1, LONRF1, TRMT9B, DLC1, TUSC3, ZDHHC2, VPS37A, CNOT7, SLC7A2, MTUS1, MTUS1-DT, PSD3, SH2D4A, CSGALNACT1, LPL, ATP6V1B2, XPO7, FHIP2B, NUDT18, HR, HRURF, REEP4, LGI3, BMP1, AC105206.1,
POLR3D, MIR320A, SLC39A14, PPP3CC, SORBS3, PDLIM2, ENSG00000248235, C8orf58, CCAR2, BIN3, LOC105379321, PEBP4, TNFRSF10B, TNFRSF10B-AS1, CHMP7, R3HCC1, ENTPD4, LOC105379327, SLC25A37, NKX3-1, KCTD9, EBF2, BNIP3L, SDAD1P1, DPYSL2,
CLU, SCARA3, CCDC25, ESCO2, RNU6-1276P, PBK, LOC100130612, ENSG00000253290, LOC105379342, ENSG00000253615, FZD3, EXTL3, EXTL3-AS1, INTS9, HMBOX1, KIF13B, DUSP4, ENSG00000285601, SARAF, AC044849.1, LEPROTL1, ENSG00000289334, DCTN6, DCTN6-DT, RBPMS,
GSR, PPP2CB, TEX15, WRN, PURG, POFUT3, MAK16, RNF122, ZNF703, PLPBP, ADGRA2, RAB11FIP1, ENSG00000285880, AC084024.3, BAG4, LSM1, DDHD2, AC084024.4, NSD3, AC087623.2, LETM2, FGFR1, AC016813.1, TACC1, PLEKHA2,
ADAM9, TM2D2, GOLGA7, GPAT4, ENSG00000253133, ANK1, ENSG00000289514, AC027702.1, KAT6A, ENSG00000271938, ENSG00000289603, AP3M2, AC103724.3, IKBKB, IKBKB-DT, VDAC3, SLC20A2, SMIM19, RNF170, HOOK3, MIR4469, FNTA, HGSNAT, ENSG00000254348, SPIDR,
CEBPD, MCM4, UBE2V2, ENSG00000253688, PCMTD1, ENSG00000228801, RB1CC1, ENSG00000288818, ATP6V1H, TCEA1, LYPLA1, MRPL15, TGS1, TMEM68, LYN, RPS20, SNORD54, ENSG00000253603, MOS, CHCHD7, PLAG1, BPNT2, FAM110B, UBXN2B, SDCBP,
NSMAF, CA8, RAB2A, ENSG00000251396, CHD7, ASPH, MIR4470, GGH, YTHDF3, ENSG00000270673, ARMC1, PDE7A, ENSG00000272192, AC084082.1, MYBL1, SGK3, ENSG00000245910, CSPP1, COPS5, ARFGEF1, ARFGEF1-DT, PRDM14, TRAM1, LACTB2-AS1, KCNB2,
RDH10, RPL7, STAU2, UBE2W, ENSG00000258677, ENSG00000286113, ELOC, TMEM70, RNU6-1300P, JPH1, GDAP1, CRISPLD1, PEX2, ENSG00000288756, HEY1, LINC01607, ZBTB10, AC009812.1, FABP5, ENSG00000254027, CHMP4C, SNX16, LINC02235, E2F5, AC011773.1,
ENSG00000260493, WWP1, WWP1-AS1, RMDN1, OSGIN2, NBN, DECR1, TMEM64, LOC124906712, C8orf88, PIP4P2, OTUD6B, OTUD6B-AS1, TRIQK, CIBAR1, CIBAR1-DT, PDP1, MIR378D2HG, MIR378D2, GEM, RAD54B, DPY19L4, INTS8, NDUFAF6, CCNE2,
TP53INP1, PLEKHF2, MTERF3, PTDSS1, CPQ, MTDH, AP002982.2, LAPTM4B, MATN2, RPL30, ENSG00000288752, KCNS2, STK3, VPS13B, VPS13B-DT, COX6C, AC105328.1, RGS22, FBXO43, RNF19A, SNX31, PABPC1, YWHAZ, SLEAR, ENSG00000253395,
ENSG00000202360, ZNF706, GRHL2, GRHL2-DT, ENSG00000289048, NCALD, KLF10, LOC101927245, AZIN1, ENSG00000253320, ENSG00000289653, CTHRC1, LRP12, ZFPM2, OXR1, ENSG00000253582, NUDCD1, ENY2, SYBU, ENSG00000248050, LINC01608, TRPS1, EIF3H, UTP23, RAD21,
RAD21-AS1, MIR3610, AARD, SLC30A8, MED30, SAMD12, ENSG00000281641, DSCC1, SACK1A, ENSG00000253258, C8orf76, ZHX1, ATAD2, NTAQ1, FBXO32, FAM91A1, TMEM65, RNF139, RNF139-DT, NDUFB9, TATDN1, MTSS1, ENSG00000253111, LRATD2, ENSG00000253438,
MYC, PVT1, CYRIB, LOC124902026, ASAP1, EFR3A, PHF20L1, NDRG1, ZFAT, AC083843.2, ENSG00000289405, KHDRBS3, TRAPPC9, PTK2, DENND3, DENND3-AS1, SLC45A4, LINC01300, PTP4A3, ASTILCS, MROH5, LOC124902031, TSNARE1, AC134682.1, ARC,
JRK, THEM6, LNCOC1, AC108002.1, LYPD2, LY6E, ENSG00000247317, ENSG00000291308, ZFP41, ENSG00000264668, GLI4, ZNF696, ENSG00000272172, TOP1MT, RHPN1, RHPN1-AS1, MAFA, ZC3H3, RN7SKP175, AC067930.8, GSDMD, MROH6, ENSG00000255050, EEF1D, TIGD5,
PYCR3, GFUS, ZNF623, MAPK15, AC105219.2, SACK1H, IQANK1, MIR4664, ENSG00000254973, PUF60, ENSG00000287222, NRBP2, EPPK1, PLEC, MIR661, PARP10, GRINA, MIR6846, OPLAH, GPAA1, CYC1, SHARPIN, MAF1, WDR97, TSSK5P,
MROH1, HSF1, BOP1, AC233992.1, DGAT1, SLC52A2, SCRT1, CATSPERQ, ENSG00000271698, CPSF1, MIR939, MIR6849, MIR1234, AC233992.3, SLC39A4, VPS28, ZFTRAF1, AC084125.1, KIFC2, TMEM276-ZFTRAF1, TMEM276, FOXH1, PPP1R16A, GPT, SLC33A2,
RECQL4, LRRC14, LRRC24, C8orf82, ZNF251, ZNF34, RPL8, MIR6850, ZNF517, ZNF7, COMMD5, ZNF250, ZNF16, ZNF252P-AS1, ZNF252P, C8orf33, DOCK8, KANK1, VLDLR, VLDLR-AS1, RFX3, ENSG00000232104, ENSG00000288963, PLPP6, AK3,
AL353151.2, JAK2, RIC1, INCR1, ERMP1, BRD10, MIR4665, UHRF2, KDM4C, AL162386.2, MPDZ, NFIB, PSIP1, PLIN2, DENND4C, TOPORS, TZMP1, ENSG00000288684, NDUFB6, B4GALT1, B4GALT1-AS1, CHMP5, BAG1, PTENP1, PTENP1-AS,
UBE2R2, UBAP2, RN7SKP114, ENSG00000288949, DCAF12, UBAP1, MYORG, DNAI1, FAM219A, ENHO, CNTFR, SIGMAR1, GALT, ENSG00000258728, IL11RA, VCP, PIGO, PIGO-AS1, ATOSB, RUSC2, TESK1, ENSG00000288586, GBA2, RGP1, NPR2,
TMEM8B, HINT2, FAM221B, ENSG00000285645, GLIPR2, CLTA, GNE, RNF38, ZCCHC7, LOC105376034, GRHPR, ZBTB5, POLR1E, EXOSC3, DCAF10, SLC25A51, SHB, ENSG00000255872, ALDH1B1, FRG1HP, BX255923.1, PGM5P2, RNA5SP283, LINC01410, AL512625.3,
ENSG00000232815, PABIR1, FXN, ENSG00000285130, APBA1, AL162412.1, KLF9, ZFAND5, ENSG00000288865, C9orf40, ENSG00000203321, CARNMT1, NMRK1, OSTF1, RFK, GCNT1, VPS13A, VPS13A-AS1, IDNK, UBQLN1, UBQLN1-AS1, HNRNPK, RMI1, AGTPBP1, AL353743.2,
KIF27P2, NAA35, ISCA1, TUT7, LINC02872, CDK20, ENSG00000287750, SPIN1, LOC124902204, CKS2, SECISBP2, GADD45G, ENSG00000285907, ENSG00000289123, AUH, NFIL3, ROR2, ENSG00000225511, ENSG00000290644, IPPK, BICD2, ANKRD19P, LOC101929748, ENSG00000288271, ENSG00000226668,
ENSG00000291169, SUSD3, CARD19, LOC101927993, NINJ1, WNK2, FAM120A, FAM120AOS, PHF2, MIR548AU, BARX1, MIRLET7A1HG, ZNF169, LINC02603, AOPEP, AL157936.1, MIR2278, MIR6081, ENSG00000158169, PTCH1, AL161729.1, ERCC6L2-AS1, ERCC6L2, ENSG00000225194, SLC35D2,
AL133477.2, CDC14B, PRXL2C, CTSV, ENSG00000159712, AL590705.1, ENSG00000254483, SUGT1P4-STRA6LP, TDRD7, AL512590.3, TMOD1, XPA, TRIM14, CORO2A, TBC1D2, GABBR2, ANKS6, TGFBR1, SEC61B, ALG2, AL359710.1, STX17, ENSG00000255145, ERP44, INVS,
TEX10, MSANTD3, TMEFF1, ZNF189, MRPL50, PGAP4, NIPSNAP3A, NIPSNAP3B, ENSG00000279609, TMEM38B, RAD23B, ENSG00000226825, ELP1, ABITRAM, CTNNAL1, EPB41L4B, TXN, ECPAS, ZNF483, DNAJC25, DNAJC25-GNG10, LRRC37A5P, GNG10, SUSD1, KIAA1958,
ENSG00000230185, INIP, SNX30, SNX30-DT, SLC31A2, BSPRY, HDHD3, ALAD, RGS3, ZNF618, AL138895.1, WHRN, ATP6V1G1, TMEM268, MEGF9, FBXW2, B3GALT9, PSMD5, PHF19, C5, CNTRL, RAB14, GSN, AL513122.2, STOM,
LOC102723324, DAB2IP, TTLL11, LHX6, PTGS1, AL162424.1, PDCL, RC3H2, ZBTB26, RABGAP1, ENSG00000286718, STRBP, CRB2, DENND1A, NEK6, ADGRD2, NR5A1, NR6A1, WDR38, ARPC5L, ENSG00000289285, GOLGA1, SCAI, PPP6C, HSPA5,
HSPA5-DT, GAPVD1, MAPKAP1, PBX3, ENSG00000229582, MVB12B, AL356309.2, AL161731.1, ZBTB43, ZBTB34, RALGPS1, ANGPTL2, SLC2A8, LRSAM1, RPL12, NIBAN2, STXBP1, TTC16, PTRH1, TOR2A, SH2D3C, AL162586.2, CDK9, MIR3960, MIR2861,
LOC102723566, ENG, AK1, ST6GALNAC6, ST6GALNAC6-1, ST6GALNAC4, PIP5KL1, EEIG1, AL360268.2, NAIF1, SLC25A25, PTGES2, PTGES2-DT, BBLN, CIZ1, DNM1, GOLGA2, SWI5, SLC27A4, CERCAM, ODF2, DYNC2I2, SET, ENSG00000234705, PKN3,
ZDHHC12, ENSG00000223478, ENDOG, SPOUT1, LRRC8A, KYAT1, PHYHD1, NUP188, DOLK, MIGA2, DOLPP1, AL592211.2, CRAT, PTPA, ENSG00000204055, ENSG00000179082, LINC01503, ENSG00000226355, AL353803.2, AL353803.4, LOC124900275, NTMT1, C9orf50, ASB6, PRRX2,
PTGES, TOR1B, C9orf78, USP20, MIR6855, ENSG00000224988, FNBP1, GPR107, ENSG00000289226, NCS1, ASS1, ENSG00000289933, FUBP3, MIR6856, ABL1, LOC128092248, PLPP7, PRRC2B, POMT1, ENSG00000230289, UCK1, RAPGEF1, SETX, BARHL1, GTF3C4,
DDX31, AK8, SPACA9, GFI1B, GTF3C5, LOC105376306, RALGDS, GBGT1, ENSG00000285245, ABO, SURF6, MED22, RPL7A, SURF1, SURF2, SURF4, STKLD1, REXO4, SLC2A6, FAM163B, SARDH, VAV2, BRD3OS, BRD3, WDR5,
ENSG00000273249, RNU6ATAC, RXRA, PPP1R26, MRPS2, PIERCE1, LOC101928525, OBP2A, PAEP, ENSG00000290889, SOHLH1, KCNT1, UBAC1, LINC02846, TMEM250, LHX3, ENSG00000279813, CCDC187, GPSM1, DKFZP434A062, DNLZ, CARD9, ENSG00000289701, PMPCA, ENTR1,
INPP5E, SEC16A, C9orf163, NOTCH1, NALT1, MIR4674, LNCEGFL7OS, MIR126, AGPAT2, DIPK1B, SNORA17A, SNORA17B, ENSG00000281808, LCN6, MIR6722, LCN15, TMEM141, ENSG00000272896, ENSG00000273066, RABL6, CCDC183-AS1, AJM1, MAMDC4, EDF1, TRAF2,
MIR4479, FBXW5, ENSG00000198454, PTGDS, ENSG00000284341, ENSG00000148362, CLIC3, ABCA2, LINC02908, ENSG00000279073, NPDC1, ENTPD2, AL807752.3, SAPCD2, UAP1L1, MAN1B1, MAN1B1-DT, DPP7, GRIN1, LRRC26, MIR3621, TMEM210, ENSG00000261793, SSNA1, ANAPC2,
TPRN, TMEM203, NDOR1, RNF229, RNF208, CYSRT1, SLC34A3, TUBB4B, CIMIP2A, STPG3, NELFB, TOR4A, BX255925.1, BX255925.4, NRARP, ENTPD8, NSMF, MRPL41, DPH7, ZMYND19, ARRDC1, ENSG00000283411, EHMT1, ENSG00000255585, CACNA1B,
ENSG00000278130, PPP2R3B, AL732314.6, SLC25A6, AKAP17A, ENSG00000169084, ZBED1, CD99P1, MIR6089, LINC03112, GYG2, PRKX, STS, PUDP, MIR4767, ARHGAP6, MSL3, ENSG00000282840, PRPS2, TCEANC, RAB9A, GEMIN8, AP1S2, CTPS2, TXLNG,
RBBP7, REPS2, SCML2, PPEF1, PHKA2, ENSG00000286724, PDHA1, SH3KBP1, EIF1AX, MBTPS2, SMS, PRDX4, CXorf58, APOO, KLHL15, ZFX, ZFX-AS1, PDK3, POLA1, GK, TMEM47, MID1IP1, AF241728.2, ENSG00000238123, AL592164.2,
BCOR, LINC03099, ATP6AP2, CXorf38, ENSG00000237661, USP9X, DDX3X, KDM6A, ENSG00000288759, CDK16, ZNF41, ENSG00000196741, ARAF, ENSG00000289890, SYN1, ELK1, UXT, UXT-AS1, SLC38A5, FTSJ1, EBP, ENSG00000286268, TBC1D25, RBM3, AC115618.1,
WAS, SUV39H1, GATA1, HDAC6, SLC35A2, PIM2, ENSG00000279155, OTUD5, ENSG00000288908, KCND1, TFE3, WDR45, ENSG00000280116, ENSG00000289245, PLP2, PRICKLE3, GAGE12B, GAGE2A, PAGE1, USP27X-DT, USP27X, CCNB3, KANTR, AL591212.1, IQSEC2,
FAM120C, TSR2, FGD1, GNL3L, USP51, ENSG00000288739, UBQLN2, SPIN2B, AL022157.1, ZXDB, MSN, YIPF6, ENSG00000289038, EDA, DLG3, DLG3-AS1, SNX12, MED12, ZMYM3, NONO, LOC100289206, CITED1, UPRT, ABCB7, PGK1,
ATP7A, ENSG00000248503, ITM2A, TRMT2B, ENSG00000231643, ARMCX4, ARMCX6, ARMCX3, BEX4, TCEAL8, TCEAL4, MORF4L2, ENSG00000231154, FAM199X, DNAAF6, NUP62CL, PRPS1, ENSG00000289923, TSC22D3, PSMD10, ATG4A, NXT2, ACSL4, ENSG00000289365, TMEM164,
ALG13, DOCK11, IL13RA1, LINC01285, LONRF3, PGRMC1, SLC25A43, SLC25A5, SLC25A5-AS1, UBE2A, NKRF, ENSG00000289864, SEPTIN6, ENSG00000279601, UPF3B, NKAP, ENSG00000282933, ZBTB33, CHCHD2P1, XIAP, STAG2, ENSG00000232412, APLN, SASH3, ZDHHC9,
UTP14A, ENSG00000235189, ELF4, ZNF280C, ENOX2, FIRRE, STK26, RAP2C, RAP2C-AS1, PHF6, HPRT1, LINC00629, PABIR3, PABIR2, MOSPD1, SMIM10, CT55, RBMX, SNORD61, FMR1, FMR1-AS1, ENSG00000274086, EOLA1, ENSG00000241489, EOLA1-DT,
TMEM185A, ENSG00000224732, MAGEA8, ENSG00000230899, MTMR1, CD99L2, HMGB3, VMA21, AF274853.1, GABRE, CSAG1, MAGEA12, CSAG4, PNMA3, ZFP92, TREX2, HAUS7, ENSG00000260081, CCNQ, DUSP9, SLC6A8, BCAP31, ENSG00000232725, SRPK3, IDH3G,
SSR4, PDZD4, L1CAM, ARHGAP4, RENBP, HCFC1, TMEM187, IRAK1, MIR718, MECP2, FLNA, EMD, RPL10, AC245140.2, DNASE1L1, TAFAZZIN, ATP6AP1, ATP6AP1-DT, GDI1, PLXNA3, LAGE3, UBL4A, SLC10A3, FAM3A, IKBKG,
G6PD, GAB3, DKC1, MPP1, CMC4, BRCC3, MTCP1
